Structure: larval mushroom body dopaminergic neuron h1
Species: Drosophila melanogaster
Database: Alliance of Genome Resources curated wild-type expression
Description: Dopaminergic neuron of the pPAM cluster, whose cell body is located in the anteriomedial region of the larval brain. The primary neurite extends posteriorly to the base of the vertical lobe of the mushroom body. It then branches: one branch extends dorsally to form postsynaptic terminals in the dorsal protocerebrum, in an area medial and lateral to the vertical lobe of the mushroom body; the other branch runs basomedially to form presynaptic terminals in the most lateral domain of the medial lobe of the mushroom body (M2/shaft), and lateral to the innervation of the other pPAM neurons. A single projection crosses the midline to innervate the same domain in the contralateral medial lobe of the mushroom body.
Identifier: FBbt:00111634
Synonyms: larval DAN-h1; larval dopaminergic pPAM1 neuron
Parent terms: is a larval dopaminergic pPAM neuron

Genes expressed here (2):
- DAT (Dopamine transporter): (third instar larval stage, in situ reporter) PMID:32203499; (third instar larval stage, in situ reporter) PMID:29549237; 1 more
- Vmat (Vesicular monoamine transporter): (third instar larval stage, in situ reporter) PMID:29549237
